Organism: Homo sapiens
Source: Enrichr library Rummagene signatures
Set type: gene sets mined from supplementary tables of open-access papers
Resource: https://rummagene.com/

Labelled up (1115):
TNFSF10, NPNT, RABAC1, TNS4, KIAA1755, GRAMD1B, PPM1K, RIPOR2, CX3CL1, NEK5, CYTIP, APOL6, CSF1, SMG1, IFI44L, MASTL, CTAGE1, FAM90A10, SLFN12, BLOC1S3, DDO, CASS4, CHD8, PHF11, CFH,
AKAP3, ATP10A, BANK1, NUB1, TAP1, PROX1, ACE2, FZD5, SP110, IRF1, TGIF2, ANKRD45, MUC1, H2BC26, SSTR2, TMPRSS2, PCGF5, SPTBN5, ADPRS, KMO, HLA-DOB, CDO1, FYB1, CD274, SYNPO2,
IL31RA, OGFR, HELB, DNAJA1, ANKIB1, GBP5, CD47, RAB27B, FAM90A22, ARHGAP26, RNF213, NAPA, SLC15A3, RNF114, TRPM3, DCC, IFITM1, CALHM5, TENT5A, NEFM, FAM90A16, ADRB2, ENTPD6, IL22RA1, WDFY1,
CD40, CSGALNACT1, FXYD6, FRMD4B, FAM90A20, GPR180, SCN9A, HLA-DRA, EBF3, HLA-DRB1, CHSY3, IL6, LAMA1, UNC5C, SLFN11, DPEP1, ENG, SERTM2, PERM1, TLR4, DNAJC6, ZBTB42, TXLNB, MYRIP, TCIRG1,
TIPE3, RBM11, TICAM1, SLC12A1, RNASET2, C1R, AGTR1, CTAGE4, NEBL, USP41P, KCNH7, LGR6, MT2A, PARP9, PLEKHA4, CCL5, BAMBI, FBXO7, MAPK4, PPP2R2A, PATL1, MX2, SGCG, BMP4, CCL7,
LIFR, FMR1, FAM53A, ATP8A1, SELL, GANC, PHACTR1, NUP160, HEPH, STAT4, XRN1, XYLT1, SCG3, MSX1, CASP5, SKIDA1, RSPO3, GBP4, P2RY1, SUOX, ID1, TCAF2C, TAGAP, KYNU, SLC8A1,
FER1L6, IRF2, TGM2, IFI44, CASZ1, NRN1, MOV10, C2, MTF1, FST, IRX6, RBM20, IFNLR1, IFIT1, CALCOCO2, RIPK3, PTPRN2, TRIM56, EIF2AK2, RNF19B, FKBP11, HPD, SAA1, CLDN7, KCNS1,
LGALS9C, PI4K2B, IL11, SLC12A7, CA9, PIWIL4, PSMA6, ADAMTS9, PRLR, STOX1, TEKTIP1, COL17A1, TBX15, BCL2L14, MICA, RMI1, THEMIS2, TMEM92, KL, ARHGEF40, TMTC1, MED25, LSR, ARHGAP20, FAM135A,
ARHGEF19, FGB, OASL, EREG, BLTP3A, CHODL, FYTTD1, ACSL5, ROR2, FLT3LG, CPEB3, AZIN2, MYD88, TMEM169, DENND5A, ISG20, RHEBL1, DPPA2, ADAMTSL4, HAPLN3, PAX5, GPM6A, FAM90A5, IQGAP2, IFIT2,
FAM90A27P, FOLH1B, SLC25A28, CTAGE9, FABP3, FUT4, TREX1, DTX3L, PTK2B, BLNK, ANGPTL4, CCNYL1, NUAK2, CYTH1, SP140, CXCL10, TRAFD1, PTGIR, TMEM54, SHISA5, HLA-DRB4, BAZ2A, TCF7L2, GNB4, SAT1,
JUNB, TNFRSF14, SUSD3, FOXC2, SLC2A5, MAP2K6, PROCR, ATF3, PRKCE, KIAA0319, PEX5L, HEXD, ELF1, GFRA2, ZNFX1, STX16, HLA-DRB3, PLEKHF1, BTG1, KLHDC7B, GAL3ST4, PLEKHN1, MKNK1, LYSMD2, TLE4,
GPR135, PHLDA2, IL18BP, AZI2, LGALS9B, CFB, CEACAM1, UBE2L6, GATA3, CRYBG2, SCN3B, UBALD2, UGT3A2, ERICH3, EIF4E3, ACSM5, MOCOS, PLSCR1, C3AR1, FOLH1, SECTM1, TET2, GJA4, SAP130, TNFSF13,
NKAIN1, ITIH4, CNDP2, UBD, PCDH17, UGT3A1, SPATA13, IER5L, CLTRN, SMCO2, CH25H, IRF6, CCSER1, AQP1, EPHA6, PSMA2, CMYA5, MNDA, HMOX1, PRRT2, GCH1, STAT1, SP2, PCK1, RNF43,
ITPR1, ABCC6, KAT2B, ADAR, CXCL11, IRF9, LGMN, SAA2, EPHA7, LMO2, KLF14, ELOVL7, ANGPTL6, GAREM1, RBCK1, DPP4, MST1R, CCN4, IRX5, APOL1, CEP295NL, SLFN5, RTKN2, PPM1J, HES7,
LY6E, PTGFR, MAFK, SYT15, CEACAM5, TRIM69, NUPR1, NCOA7, PDZD2, PARP10, ACSM1, ENPP1, CTAGE15, KCNH8, C1QTNF1, MCUB, ELAVL2, IKZF2, PDK4, FAP, TMEM109, SDS, DKK3, CCDC184, SLC38A5,
TSPAN33, TRIM31, HEY2, ST14, RND3, DIO2, PSG3, SLITRK2, SERPINB1, ARMCX1, SP100, RIPK1, SLFN13, APOL2, LRRC4C, FAM124A, ELOVL3, USP28, LRRN4, IL7, ACKR4, DDIT4, CALD1, NAGK, ARID5A,
IFIH1, MRGPRX3, TRANK1, SH3BP1, ZNF99, RAB8B, AGMO, RPS6KC1, NIM1K, HSH2D, SGK1, NR4A3, TMEM252, LRRC3, GALNT3, CSRNP1, SYNE1, SMIM14, DDX60, WT1, POU3F2, L3MBTL4, ANGPT1, FAM120C, CASP4,
MLKL, TAP2, GABRE, ASPHD2, ARL14EPL, PRR15, ZNF536, PDCD1LG2, B3GNT8, NFE2L3, INPP1, SAMD11, CLIP3, OLFML3, PYHIN1, PRKCQ, DAB2IP, OAS2, IL23A, ZC3H3, FAM13A, IFITM3, MCL1, ZFP36L2, NDUFA9,
TMEM62, SAMHD1, DAPP1, NKD1, RAD9A, EPB41L3, MAP3K8, CTNNBL1, FBLN5, IFITM2, THBS1, SORD, BEST3, RGS22, IKBKE, FAM90A14, TTLL6, PROB1, NUDCD1, CBR1, PARP14, IGSF1, IL15, AIDA, PDE10A,
ZC3HAV1, AMOTL2, PTGER3, NAT8, USP25, RAB43, AGBL2, PCDH7, PITX1, DEFB1, IGFLR1, LIN52, GALM, CYP4B1, BLZF1, IRX2, GBP1, RBMS2, MYLK4, POLA2, TYMP, CLDN23, CCND3, TDRD7, APOBEC3H,
FAM90A13, TMEM123, FAM90A1, PML, FCAMR, RCSD1, CCL28, SMG7, DLGAP1, TCF4, NLRC5, HCST, PLSCR4, PSMF1, CATSPERG, ZNF467, S1PR3, TNFSF13B, SLC6A16, NFIX, NLGN2, ADGRF3, ZFYVE26, B4GALT5, FAM90A2P,
UBE2QL1, SNX2, SCLT1, MAP2, MUSTN1, PDE4A, NT5C3A, TLDC2, FBXL7, IDO1, ANO5, FBXO6, FOSL2, SLC18B1, NOD2, CARD11, NWD1, EPSTI1, YEATS2, CEACAM6, TRPM4, ARL14, ARL5B, SFMBT2, GPBAR1,
IRF7, CACNA1A, GBP3, TMX1, APOL4, ACY3, CAVIN2, IFI27L1, PGAP1, NCAM2, N4BP2L1, ETS2, GARIN1A, PPFIA4, IFI27L2, CR2, RAB42, BATF2, IGFBP4, SP140L, TRIM38, APOL3, FCGR2A, CXCL16, CAMK1D,
FAM90A19, CTSS, GPR37, AAK1, STX11, LGALS9, OR1N1, SLC8A2, ID4, FES, HFE, AKAP7, KLF6, PCLO, XAF1, PRKD2, ZNF729, PPP2R2B, TOX, TGM1, WARS1, SERPING1, MRGPRX2, DDX4, SOX7,
BUB1, JADE2, SEPTIN4, FAM90A12, LZTS2, RUFY4, SRGAP2, IL18R1, GCNT4, FHL3, LRP2, CXCL9, SHISA6, ALPK1, RNF31, CCNYL3, GMPR, CAPN3, VSIG10L, STAT6, CDK18, RELL1, PIK3AP1, GPR15, OVOL1,
TRIM21, PSG6, STC2, NR1D1, STAT2, RTN1, MTMR11, KBTBD8, ZNF107, ERAP1, KCTD19, PSMA4, ARL9, SCIN, OAS1, IL16, CHL1, BTC, CACNG8, STYK1, SYT15B, OSR2, PNOC, CPVL, PROK2,
SST, PAX2, MUC13, CD5L, ZNF804A, UNC93B1, CDKN2D, STIMATE, TTC38, KIAA0040, MAN1C1, RASGRF1, MILR1, TRADD, DOCK10, TRPV2, PSMB10, RILP, PLA2G4C, PABIR3, CNP, SRGN, CD34, MYH14, ANKRD37,
CBR3, AMPH, CYP2B6, SIAH2, STARD4, APOBEC3F, SLC28A1, ZMYND15, INKA1, SNAI1, PLEKHA7, CPT1A, FGA, ARPP21, NLRP3, RORB, CMPK2, PSG8, ZBP1, IL15RA, PLXNC1, PDCD1, NTNG2, PNPT1, PGR,
STOML1, CAMK2D, IER2, PTGS1, SOX5, NECTIN2, LIPG, KCNT2, L3HYPDH, DCBLD1, NOD1, N4BP1, PSG4, VAMP5, IFIT3, MYCBP2, BBC3, IFIT1B, DNPEP, OR52N4, BCL2L11, HEG1, RICTOR, MFSD12, ANKRD53,
PSORS1C2, B3GNT3, HDX, CXCL14, MAX, NMI, FCGBP, RCAN1, IRF4, KCNC3, GBP2, TRIM26, PSG1, PIGR, SECISBP2L, PATL2, B3GALNT1, PLP1, RIMS1, CD164, NFASC, BAHCC1, B3GALT4, HLX, GPD2,
PCDHAC2, RHBDF2, ZFHX4, JAM2, ANXA10, TMEM171, ZNF91, STAP2, IL12A, FGF20, CCNA1, BRCA2, MEF2C, NPR3, ZBTB33, LGALS8, GABRB2, ADM, PDE4B, PTN, DNAJC1, FAM90A7, NTRK2, CEACAM7, PODXL,
COL11A1, BAZ1A, CALHM6, FGF1, FAM90A23, CHAF1B, THAP3, KCNS3, ZNF618, GSDMD, NOCT, DHX58, TMEM106A, RIMBP2, TMEM268, MOB3C, ZFPM2, SLC6A9, MMP13, MIA2, ACSS1, SLC37A2, ALDH1L2, BST2, PRR16,
CCDC200, OAF, AGRN, ZDHHC14, RNF152, CEBPD, FAM90A9, GRN, SAMD9L, CASP1, RAB20, C3, TMEM140, NKX3-1, PPFIA3, LIPC, SOCS1, EDNRB, PARP12, S1PR2, SLFN12L, CMTR1, CTHRC1, FCRLA, RAB19,
MX1, NOTCH1, DNER, PLCL1, UBA7, DGKB, TRPC3, HSPA5, HPSE, ZNF710, CBX4, LIPA, RAB9B, FKBP1B, BAG1, FAM90A8, TAC1, VTCN1, PTPRA, IPCEF1, PSME1, EHD4, DYNLT1, CERS6, PTH2R,
FNDC11, FUS, AVPI1, TLR2, RASGEF1B, PYCARD, RRAGC, SERPINB9, CD68, PSMB8, ZFP36, CD74, TAPBP, FAM90A24, MID2, ZBTB16, RNF122, DRC1, PHACTR4, SLC44A1, METRNL, APBA1, PDE3A, IL10RA, PXT1,
TINF2, HELZ2, OTUD4, ASAH2, SMARCA5, GTPBP2, B3GNT7, ALK, SLC16A3, MAPK8IP2, TCN2, PSME2, POU2F3, SHFL, LMO7, CD7, ARAP2, HLA-DRB5, RSAD2, TLL2, GRM8, RASSF10, MID1, FXYD6P3, APOBEC3G,
ISG15, RUSC1, OPTN, USP42, ADCY4, GCNT2, PFKFB4, USP15, MDK, SETD1B, IL17RE, TESK2, THTPA, TMPRSS3, HIRA, GTPBP1, IL33, TNFSF18, MAP1S, EGF, ZCCHC2, SMTNL1, VWA3B, TMEM229B, TAPBPL,
ADAMTSL3, KCNE1, ANKFY1, RET, CHRNA1, APOBEC3D, NEURL3, DGKG, CD38, PARP8, PLAGL1, CKB, ATXN7L1, LGALS3BP, PER1, KIF6, H2AC25, TRIM25, ACP2, SLC16A4, GPC4, BRIP1, MICB, TCF21, TACSTD2,
VGF, GRINA, ATF5, CACNA1I, TTC39B, SEMA4A, THSD1, PPP1R13L, ICAM2, PARP3, CHRNB2, IRX3, C1S, RTP4, IGSF8, STING1, PAOX, TIMP2, CADPS2, TLR3, IFI27, FAM90A18, CAPN6, LHFPL1, RTL5,
PDLIM1, NADK, GLI3, ID3, INAFM1, PMAIP1, SPATS2L, ANGPTL1, LRCH2, TCAF2, SACK1B, HESX1, COL1A1, TFAP2C, NR4A2, SALL1, OAS3, PRKCD, HK2, TENT5C, SYNJ1, APOBEC3B, HERC6, BCL2L13, MED10,
ADGRB3, SLC12A3, IGLON5, SEMA3D, BATF3, DSP, PHAF1, RASSF5, POPDC1, PSG9, ACP5, RASGRP3, TLK2, ENDOD1, FRMD3, GBP7, DLL1, IFI30, STBD1, SEC16B, SCARB2, CCR1, SLC23A1, KLF4, LRRC31,
SIDT1, TFAP2A, PDGFRL, PSG7, RABGAP1L, TRIM14, ENTREP3, TRIL, CPNE4, EXOC3L4, CCDC69, RRBP1, ITPRIP, SIX1, ACVRL1, NUGGC, CPZ, SLC2A12, CASP7, FAM90A17, SDSL, LRRC28, GNG5, BMPR2, FAM90A26,
CIC, LYPD5, SV2B, CITED2, TSKU, SHOX2, CDSN, B2M, LRATD1, IL4I1, CCDC120, LAP3, ZNF208, MR1, CTAGE6, C1QL2, CYP2J2, CFLAR, JAK2, STARD5, INTS12, SLPI, IFI35, RIGI, USP18,
ART3, ATXN7, EXOC3L1, TFEB, MAK, ENTREP1, ZNF296, NAT8B, FAM90A15, IL12RB1, B3GNT2, CIART, PSMB9, LAMP3, GADD45B, PTGS2, POF1B, CTAGE8, WHRN, SLC1A3, RUBCN, ACOT7, RAB39A, KLK10, SOCS2,
KCNE4, CTSO, RBM43, MT1X, AIM2, SSC5D, CCNYL2, UBQLNL, ABCD1, CIITA, USP2, DCP1A, PLA1A, ANKRD35, GNG5B

Set: PMC7836111-media-5.xlsx-upregulated Genes-1218 Genes Are Up-Regulated By IFNb Adjusted P-Value 0 05 log2FoldChange 1 And Normalized Number 5
Study: PMC7836111
